Organism: Homo sapiens
Source: miEAA, miRWalk GO mature

microRNAs (17):
hsa-miR-98-5p, hsa-miR-205-5p, hsa-miR-335-5p, hsa-let-7b-5p, hsa-let-7a-5p, hsa-miR-155-5p, hsa-miR-1-3p, hsa-miR-23a-3p, hsa-miR-124-3p, hsa-miR-26b-5p, hsa-miR-378a-5p, hsa-miR-326, hsa-miR-484, hsa-miR-615-3p, hsa-miR-425-3p, hsa-miR-421, hsa-let-7d-5p

microRNA set: GO0070997 neuron death
